Organism: Mus musculus
Source: miEAA, GO Annotations indirect mature

microRNAs (1):
- mmu-miR-375-3p

microRNA set: mineralocorticoid receptor signaling pathway (GO:0031959)
